# Zfp248

Organism: Mus musculus
Source: miEAA, miRTarBase mature

microRNAs (15):
mmu-miR-369-3p mmu-miR-374b-5p mmu-miR-466m-5p mmu-miR-882 mmu-miR-466j mmu-let-7b-5p mmu-miR-466n-5p mmu-miR-466h-5p mmu-miR-185-5p mmu-miR-466d-5p mmu-miR-669m-5p mmu-miR-3473a mmu-miR-466l-5p mmu-miR-466i-5p mmu-miR-466k
